# response to epidermal growth factor

Organism: Bos taurus
Source: Gene Ontology annotations
Aspect: biological process
Evidence codes: IEA electronic annotation; ISS sequence or structural similarity

Any process that results in a change in state or activity of a cell or an organism (in terms of movement, secretion, enzyme production, gene expression, etc.) as a result of an epidermal growth factor stimulus.

Genes annotated directly (3):
- MAPK1 (mitogen-activated protein kinase 1): involved in, ISS
- MAPK3 (mitogen-activated protein kinase 3): involved in, IEA
- TPR (translocated promoter region, nuclear basket protein): involved in, IEA

Further genes annotated to more specific terms (23):
DUSP3 SNAI2 EEF1A1 MARS1 PDPK1 ZFP36L2 STAT5B ERBB2 ZPR1 ZFP36 VIL1 PLCG1 MED1 AKT1 PTPN12 BLOC1S6 FOXC1 SYAP1 PDE8A KNSTRN INPP5K GAREM1 IQGAP1

Identifier: GO:0070849
Synonyms: response to EGF stimulus; response to epidermal growth factor stimulus
Parent terms: is a response to growth factor
Child terms with annotated genes: cellular response to epidermal growth factor stimulus (23)
